Organism: Gallus gallus
Source: Gene Ontology annotations
Aspect: cellular component
Evidence codes: IBA biological aspect of ancestor

Genes annotated directly (1):
- GDF2 (growth differentiation factor 2): is active in, IBA

GO term: cone matrix sheath
A biochemically and structurally distinct domain of the retinal interphotoreceptor matrix that is specifically associated with cone photoreceptor cell inner and outer segments.
Identifier: GO:0090658
Parent terms: is a cellular anatomical structure; part of interphotoreceptor matrix
